Organism: Escherichia coli K-12
Source: Gene Ontology annotations
Aspect: molecular function
Evidence codes: IDA direct assay

Genes annotated directly (1):
- cas3 (CRISPR-associated endonuclease/helicase Cas3): enables, IDA PMID:21699496

GO term: DNA/RNA hybrid annealing activity
An activity that facilitates the base-pairing of single-stranded RNA to double-stranded DNA resulting in the formation of R-loops.
Identifier: GO:0097098
Parent terms: is a DNA/RNA hybrid binding; is a annealing activity
